EPHA4 (EPH receptor A4)
Homo sapiens, KEA3, HIPPIE library

Content: binding partners from HIPPIE

Interacting proteins (51):
- FGFR3 (fibroblast growth factor receptor 3)
- GNAZ (G protein subunit alpha z)
- FYN (FYN proto-oncogene, Src family tyrosine kinase)
- ESR2 (estrogen receptor 2)
- GBP5 (guanylate binding protein 5)
- NGEF (neuronal guanine nucleotide exchange factor)
- FZR1 (fizzy and cell division cycle 20 related 1)
- CPA5 (carboxypeptidase A5)
- GNAT2 (G protein subunit alpha transducin 2)
- FGFR2 (fibroblast growth factor receptor 2)
- TBC1D22A (TBC1 domain family member 22A)
- SIRAL1 (SIR2 antiphage like 1)
- RYK (receptor like tyrosine kinase)
- OS9 (OS9 endoplasmic reticulum lectin)
- SLC1A1 (solute carrier family 1 member 1)
- EFNA2 (ephrin A2)
- FRS2 (fibroblast growth factor receptor substrate 2)
- FGFR4 (fibroblast growth factor receptor 4)
- EFNA1 (ephrin A1)
- UMPS (uridine monophosphate synthetase)
- FABP1 (fatty acid binding protein 1)
- RFC4 (replication factor C subunit 4)
- TUBB2B (tubulin beta 2B class IIb)
- CYP1A2 (cytochrome P450 family 1 subfamily A member 2)
- KLRG2 (killer cell lectin like receptor G2)
- HSP90AB1 (heat shock protein 90 alpha family class B member 1)
- IKBKG (inhibitor of nuclear factor kappa B kinase regulatory subunit gamma)
- GPN3 (GPN-loop GTPase 3)
- IARS2 (isoleucyl-tRNA synthetase 2, mitochondrial)
- FGFR1 (fibroblast growth factor receptor 1)
- TNS3 (tensin 3)
- VHL (von Hippel-Lindau tumor suppressor)
- MMP26 (matrix metallopeptidase 26)
- HDAC10 (histone deacetylase 10)
- EPHA7 (EPH receptor A7)
- RSPH14 (radial spoke head 14 homolog)
- ANAPC2 (anaphase promoting complex subunit 2)
- EFNA4 (ephrin A4)
- TGOLN2 (trans-golgi network protein 2)
- EFNA3 (ephrin A3)
- SRC (SRC proto-oncogene, non-receptor tyrosine kinase)
- ARHGEF15 (Rho guanine nucleotide exchange factor 15)
- EPHA4 (EPH receptor A4)
- RIPK3 (receptor interacting serine/threonine kinase 3)
- HSP90AA1 (heat shock protein 90 alpha family class A member 1)
- EFNB3 (ephrin B3)
- EFNB2 (ephrin B2)
- EFNA5 (ephrin A5)
- BET1 (Bet1 golgi vesicular membrane trafficking protein)
- TSPAN3 (tetraspanin 3)
- ARMC6 (armadillo repeat containing 6)
